Organism: Drosophila melanogaster
Source: FlyEnrichr library GO Biological Process 2018
Set type: genes annotated to a Gene Ontology biological process

Genes (13):
slam, EcR, sau, psidin, drpr, NimC4, Rint1, csw, Crk, nullo, Zw10, crq, Synd

Set: plasma membrane invagination (GO:0099024)
